Organism: Rattus norvegicus
Source: Alliance of Genome Resources disease annotations
Evidence codes: IAGP association of genotype and phenotype; IEA electronic annotation

Associated genes (108):
- Adar (adenosine deaminase, RNA-specific): implicated via orthology, IEA based on ADAR (Hsa)
- Apoa1 (apolipoprotein A1): marker via orthology, IEA based on APOA1 (Hsa)
- Apoe (apolipoprotein E): implicated via orthology, IEA based on APOE (Hsa)
- C2 (complement C2): implicated, IAGP PMID:22610944
- Ca9 (carbonic anhydrase 9): implicated via orthology, IEA based on CA9 (Hsa)
- Ccl12 (C-C motif chemokine ligand 12): marker via orthology, IEA based on CCL2 (Hsa)
- Ccl2 (C-C motif chemokine ligand 2): marker via orthology, IEA based on CCL2 (Hsa)
- Ccl4 (C-C motif chemokine ligand 4): marker via orthology, IEA based on CCL4 (Hsa)
- Ccl5 (C-C motif chemokine ligand 5): marker via orthology, IEA based on CCL5 (Hsa) | implicated via orthology, IEA based on CCL5 (Hsa)
- Ccnd2 (cyclin D2): implicated via orthology, IEA based on CCND2 (Hsa) | marker via orthology, IEA based on CCND2 (Hsa)
- Ccr3 (C-C motif chemokine receptor 3): marker via orthology, IEA based on CCR3 (Hsa)
- Ccr5 (C-C motif chemokine receptor 5): implicated via orthology, IEA based on CCR5 (Hsa)
- Cd163 (CD163 molecule): marker via orthology, IEA based on CD163 (Hsa)
- Cd1d1 (CD1d1 molecule): marker via orthology, IEA based on CD1D (Hsa)
- Cd274 (CD274 molecule): marker via orthology, IEA based on CD274 (Hsa)
- Cd68 (Cd68 molecule): marker via orthology, IEA based on CD68 (Hsa)
- Cemip2 (cell migration inducing hyaluronidase 2): implicated via orthology, IEA based on CEMIP2 (Hsa)
- Ctla4 (cytotoxic T-lymphocyte-associated protein 4): implicated via orthology, IEA based on CTLA4 (Hsa)
- Ctnnb1 (catenin beta 1): marker via orthology, IEA based on CTNNB1 (Hsa)
- Cxcl10 (C-X-C motif chemokine ligand 10): implicated via orthology, IEA based on CXCL10 (Hsa) | marker via orthology, IEA based on CXCL10 (Hsa)
- Cyp27b1 (cytochrome P450, family 27, subfamily b, polypeptide 1): implicated via orthology, IEA based on CYP27B1 (Hsa)
- Dock8 (dedicator of cytokinesis 8): implicated via orthology, IEA based on DOCK8 (Hsa)
- Eftud2 (elongation factor Tu GTP binding domain containing 2): implicated via orthology, IEA based on EFTUD2 (Hsa)
- Eif2ak2 (eukaryotic translation initiation factor 2-alpha kinase 2): implicated via orthology, IEA based on EIF2AK2 (Hsa)
- Eif2ak3 (eukaryotic translation initiation factor 2 alpha kinase 3): marker via orthology, IEA based on EIF2AK3 (Hsa)
- Fas (Fas cell surface death receptor): marker via orthology, IEA based on FAS (Hsa)
- Faslg (Fas ligand): marker via orthology, IEA based on FASLG (Hsa)
- Foxp3 (forkhead box P3): marker via orthology, IEA based on FOXP3 (Hsa)
- Gpt (glutamic--pyruvic transaminase): marker via orthology, IEA based on GPT (Hsa)
- Ido1 (indoleamine 2,3-dioxygenase 1): marker via orthology, IEA based on IDO1 (Hsa)
- Ifna12l (interferon alpha 12 like): implicated via orthology, IEA based on IFNA2 (Hsa)
- Ifna4 (interferon, alpha 4): implicated via orthology, IEA based on IFNA2 (Hsa)
- Ifna4l1 (interferon, alpha 4 like 1): implicated via orthology, IEA based on IFNA2 (Hsa)
- Ifna5 (interferon, alpha 5): implicated via orthology, IEA based on IFNA2 (Hsa)
- Ifnar2 (interferon alpha and beta receptor subunit 2): implicated via orthology, IEA based on IFNAR2 (Hsa)
- Ifng (interferon gamma): marker via orthology, IEA based on IFNG (Hsa)
- Ifngr1 (interferon gamma receptor 1): implicated via orthology, IEA based on IFNGR1 (Hsa)
- Ifnl1 (interferon, lambda 1): marker via orthology, IEA based on IFNL1 (Hsa)
- Il10 (interleukin 10): implicated via orthology, IEA based on IL10 (Hsa)
- Il10rb (interleukin 10 receptor subunit beta): implicated via orthology, IEA based on IL10RB (Hsa)
- Il12a (interleukin 12A): marker via orthology, IEA based on IL12A (Hsa)
- Il12b (interleukin 12B): implicated via orthology, IEA based on IL12B (Hsa)
- Il18 (interleukin 18): implicated via orthology, IEA based on IL18 (Hsa)
- Il1rl1 (interleukin 1 receptor-like 1): marker via orthology, IEA based on IL1RL1 (Hsa)
- Il2 (interleukin 2): marker via orthology, IEA based on IL2 (Hsa) | implicated via orthology, IEA based on IL2 (Hsa)
- Il21 (interleukin 21): implicated via orthology, IEA based on IL21 (Hsa) | marker via orthology, IEA based on IL21 (Hsa)
- Il27 (interleukin 27): marker via orthology, IEA based on IL27 (Hsa)
- Il2rb (interleukin 2 receptor subunit beta): marker via orthology, IEA based on IL2RB (Hsa)
- Il33 (interleukin 33): marker via orthology, IEA based on IL33 (Hsa)
- Il4 (interleukin 4): implicated via orthology, IEA based on IL4 (Hsa)
- Il6 (interleukin 6): implicated via orthology, IEA based on IL6 (Hsa)
- Itih4 (inter-alpha-trypsin inhibitor heavy chain 4): marker via orthology, IEA based on ITIH4 (Hsa)
- Jak1 (Janus kinase 1): implicated via orthology, IEA based on JAK1 (Hsa)
- Keap1 (Kelch-like ECH-associated protein 1): marker via orthology, IEA based on KEAP1 (Hsa)
- Kir3dl1 (killer cell immunoglobulin like receptor, three Ig domains and long cytoplasmic tail 1): implicated via orthology, IEA based on KIR3DS1 (Hsa)
- Klrc1 (killer cell lectin like receptor C1): marker via orthology, IEA based on KLRC1 (Hsa)
- Klrk1 (killer cell lectin like receptor K1): implicated via orthology, IEA based on KLRK1 (Hsa)
- Krt18 (keratin 18): marker via orthology, IEA based on KRT18 (Hsa)
- Lepr (leptin receptor): marker via orthology, IEA based on LEPR (Hsa)
- LOC120103158 (interferon alpha-12-like): implicated via orthology, IEA based on IFNA2 (Hsa)
- LOC120103159 (interferon alpha-12-like): implicated via orthology, IEA based on IFNA2 (Hsa)
- LOC120103160 (interferon alpha-12-like): implicated via orthology, IEA based on IFNA2 (Hsa)
- LOC120103161 (interferon alpha-12-like): implicated via orthology, IEA based on IFNA2 (Hsa)
- LOC120103162 (interferon alpha-1-like): implicated via orthology, IEA based on IFNA2 (Hsa)
- Map4k4 (mitogen-activated protein kinase kinase kinase kinase 4): marker via orthology, IEA based on MAP4K4 (Hsa)
- Mbl2 (mannose binding lectin 2): implicated via orthology, IEA based on MBL2 (Hsa)
- Mir122 (microRNA 122): marker via orthology, IEA based on MIR122 (Hsa)
- Mir146a (microRNA 146a): marker via orthology, IEA based on MIR146A (Hsa)
- Mir155 (microRNA 155): marker via orthology, IEA based on MIR155 (Hsa)
- Mpl (MPL proto-oncogene, thrombopoietin receptor): marker via orthology, IEA based on MPL (Hsa)
- Mthfr (methylenetetrahydrofolate reductase): implicated via orthology, IEA based on MTHFR (Hsa)
- Myd88 (MYD88, innate immune signal transduction adaptor): marker via orthology, IEA based on MYD88 (Hsa)
- Ncr1 (natural cytotoxicity triggering receptor 1): marker via orthology, IEA based on NCR1 (Hsa)
- Nfkbia (NFKB inhibitor alpha): implicated via orthology, IEA based on NFKBIA (Hsa)
- Pdcd1 (programmed cell death 1): implicated via orthology, IEA based on PDCD1 (Hsa)
- Plau (plasminogen activator, urokinase): marker via orthology, IEA based on PLAU (Hsa)
- Plaur (plasminogen activator, urokinase receptor): marker via orthology, IEA based on PLAUR (Hsa)
- Ppp1r15a (protein phosphatase 1, regulatory subunit 15A): marker via orthology, IEA based on PPP1R15A (Hsa)
- Prdm1 (PR/SET domain 1): marker via orthology, IEA based on PRDM1 (Hsa)
- Prex2 (phosphatidylinositol-3,4,5-trisphosphate-dependent Rac exchange factor 2): marker via orthology, IEA based on PREX2 (Hsa)
- RT1-B (RT1 class II, locus B): implicated via orthology, IEA based on HLA-DQB1 (Hsa)
- RT1-Ba (RT1 class II, locus Ba): implicated via orthology, IEA based on HLA-DQA1 (Hsa)
- RT1-Bb (RT1 class II, locus Bb): implicated via orthology, IEA based on HLA-DQB1 (Hsa)
- RT1-Db1 (RT1 class II, locus Db1): implicated via orthology, IEA based on HLA-DRB1 (Hsa)
- RT1-Db2 (RT1 class II, locus Db2): implicated via orthology, IEA based on HLA-DRB1 (Hsa)
- RT1-Ha (RT1 class II, locus Ha): implicated via orthology, IEA based on HLA-DPA1 (Hsa)
- RT1-Hb-ps1 (RT1 class II, locus Hb, pseudogene 1): implicated via orthology, IEA based on HLA-DPB1 (Hsa)
- Samhd1 (SAM and HD domain containing deoxynucleoside triphosphate triphosphohydrolase 1): implicated via orthology, IEA based on SAMHD1 (Hsa)
- Stat2 (signal transducer and activator of transcription 2): marker via orthology, IEA based on STAT2 (Hsa)
- Stat4 (signal transducer and activator of transcription 4): implicated via orthology, IEA based on STAT4 (Hsa)
- Sting1 (stimulator of interferon response cGAMP interactor 1): implicated via orthology, IEA based on STING1 (Hsa)
- Tap1 (transporter 1, ATP binding cassette subfamily B member): marker via orthology, IEA based on TAP1 (Hsa)
- Tert (telomerase reverse transcriptase): implicated via orthology, IEA based on TERT (Hsa)
- Tgfb1 (transforming growth factor, beta 1): implicated via orthology, IEA based on TGFB1 (Hsa)
- Tlr2 (toll-like receptor 2): marker via orthology, IEA based on TLR2 (Hsa)
- Tlr3 (toll-like receptor 3): implicated via orthology, IEA based on TLR3 (Hsa)
- Tlr4 (toll-like receptor 4): marker via orthology, IEA based on TLR4 (Hsa)
- Tlr9 (toll-like receptor 9): marker via orthology, IEA based on TLR9 (Hsa) | implicated via orthology, IEA based on TLR9 (Hsa)
- Tnf (tumor necrosis factor): implicated via orthology, IEA based on TNF (Hsa)
- Tnfaip3 (TNF alpha induced protein 3): implicated via orthology, IEA based on TNFAIP3 (Hsa)
- Tnfsf13b (TNF superfamily member 13b): marker via orthology, IEA based on TNFSF13B (Hsa)
- Trem1 (triggering receptor expressed on myeloid cells 1): marker via orthology, IEA based on TREM1 (Hsa)
- Ugt1a1 (UDP glucuronosyltransferase family 1 member A1): implicated via orthology, IEA based on UGT1A1 (Hsa)
- Ugt1a6a (UDP glucuronosyltransferase family 1 member A6a): implicated via orthology, IEA based on UGT1A6 (Hsa)
- Vdr (vitamin D receptor): implicated via orthology, IEA based on VDR (Hsa)
- Xrcc1 (X-ray repair cross complementing 1): implicated via orthology, IEA based on XRCC1 (Hsa)
- Zc3h12a (zinc finger CCCH type containing 12A): implicated via orthology, IEA based on ZC3H12A (Hsa)
- Zfhx3 (zinc finger homeobox 3): marker via orthology, IEA based on ZFHX3 (Hsa)

Disease: hepatitis B
A viral hepatitis that results in inflammation located in liver, has material basis in Hepatitis B virus (Orthohepadnavirus hominoidei), which is transmitted by sexual contact, blood transfusions, or fomites like needles or syringes. The infection has symptom fever, fatigue, loss of appetite, nausea, vomiting, abdominal pain, clay-colored bowel movements, joint pain, and jaundice.
Identifier: DOID:2043
Synonyms: hepatitis B infection; hepatitis B virus infection
Parent terms: is a Hepadnaviridae Infections; is a Human Viral Hepatitis
